Bladder_Gildea02_30genes
Homo sapiens, GeneSigDB

Table 1 Top 30 genes differentially expressed in metastatic (T24T) and nonmetastatic (T24) human bladder cancer cell lines Probe set and gene description refers to the assignment on the HG-U133a chip (www.affymetrix.com). Signal log ratio indicates the log (base 2) of the gene expression ratio of T24T/T24.

Tissue: Bladder
Study organism: Human
Platform: Affymetrix human genome U133 (HG-U133A and HG-133B)
Source paper: PMID 12438227, Table11

Genes (28):
TACSTD2, IFI27, HNMT, SMARCA4, VAMP5, MPZL2, KRT19, SPARC, IGFBP5, PTX3, GBP1, COL5A2, AKR1C3, BST2, DUSP4, AC010859.1, ADIRF, SLC2A10, TAGLN, SRGN, IGFBP4, ARHGDIB, IFI16, FN1, TIMP3,
MYL9, CAVIN3, GLIPR1
